Organism: Macaca mulatta
Source: Gene Ontology annotations
Aspect: biological process
Evidence codes: IBA biological aspect of ancestor; IEA electronic annotation

Genes annotated directly (2):
- DGLUCY (D-glutamate cyclase): involved in, IBA; IEA
- NAGS (N-acetylglutamate synthase): involved in, IBA

Genes annotated directly: involved in, IEA (5):
TAT, ALDH18A1, BLOC1S6, GCLM, GCLC

Further genes annotated to more specific terms (9):
GLUD1 ABAT GAD2 ALDH5A1 GLS PYCR1 FOLH1 RIMKLA GAD1

GO term: glutamate metabolic process
The chemical reactions and pathways involving glutamate, the anion of 2-aminopentanedioic acid.
Identifier: GO:0006536
Synonyms: glutamate metabolism; glutamic acid metabolic process; glutamic acid metabolism
Parent terms: is a amino acid metabolic process; is a dicarboxylic acid metabolic process
Child terms with annotated genes: L-glutamate catabolic process (4); GABA shunt (4); L-glutamate biosynthetic process (3)
